regulation of centrosome cycle
Caenorhabditis elegans, Gene Ontology annotations

Any process that modulates the frequency, rate or extent of the centrosome cycle, the processes of centrosome duplication and separation.

Identifier: GO:0046605
Parent terms: is a regulation of cell cycle process; is a regulation of microtubule-based process; is a regulation of cellular component organization
Regulates: regulates centrosome cycle
Child terms with annotated genes: regulation of centrosome duplication (14); negative regulation of centrosome cycle (7)
Aspect: biological process
Evidence codes: IBA biological aspect of ancestor

Genes annotated directly (1):
- wdr-62 (Cep57 centrosome microtubule-binding domain-containing protein;Protein kinase domain-containing protein;WD Repeat protein;WD_REPEATS_REGION domain-containing protein): involved in, IBA

Further genes annotated to more specific terms (14):
skr-1, szy-4, lin-23, sel-10, sun-1, zyg-1, sds-22, skr-2, szy-2, cul-1, dpl-1, szy-20, efl-1, atx-2
